Organism: Homo sapiens
Source: miEAA, NPInter mature

microRNAs (4):
hsa-miR-323a-3p hsa-miR-340-5p hsa-miR-490-3p hsa-miR-452-3p

microRNA set: TRMT1L
